Organism: Homo sapiens
Source: Harmonizome dataset PFOCR Pathway Figure Associations 2024
Set type: pathway
Association: protein-pathway associations extracted from figures in published literature
Measurement: association by literature curation

Genes (8):
STAT3, NLRP3, MYD88, SMAD3, PTEN, STAT6, MTOR, FYN

Gene list: PMC10706414__F1
Interleukin (IL)-37 maintains its anti-inflammatory outcomes by limiting IL-18RA from adhering to IL-18 and by attracting the orphan decoy IL-1R8 to the IL-18R/IL-37/IL-1R8 complex (Pathway Figure Optical Character Recognition, )
Study: PMC10706414
Link: https://pfocr.wikipathways.org/figures/PMC10706414__F1.html
